potassium bromate
Homo sapiens, Harmonizome dataset CTD Gene-Chemical Interactions

A bromate salt that has formula BrKO3. (Chemical Entities of Biological Interest Ontology, CHEBI_38211)

Link: http://ctdbase.org/detail.go?type=chem&acc=C019536
Set type: chemical
Association: gene-chemical associations by manual literature curation
Measurement: association by literature curation

Genes (18):
H2AX, HAVCR1, MED1, MAPK1, CLU, GSR, HPRT1, CCNB1, G6PD, SPP1, SOD1, CAT, CDKN1A, TP53, XDH, MAPK3, CDK1, TK1
